GO term: positive regulation of dauer larval development
Species: Caenorhabditis elegans
Database: Gene Ontology annotations
Description: Any process that increases the rate, frequency, or extent of dauer larval development, the process whose specific outcome is the progression of the dauer larva over time, through the facultative diapause of the dauer (enduring) larval stage, with specialized traits adapted for dispersal and long-term survival, with elevated stress resistance and without feeding.
Identifier: GO:0061066
Parent terms: is a positive regulation of nematode larval development; is a regulation of dauer larval development
Regulates: positively regulates dauer larval development
Aspect: biological process
Evidence codes: IGI genetic interaction; IMP mutant phenotype

Genes annotated directly (12):
- aak-2 (5'-AMP-activated protein kinase catalytic subunit alpha-2): involved in, IGI with daf-2 PMID:15574588
- che-3 (Cytoplasmic dynein 2 heavy chain 1): involved in, IMP PMID:6583682
- daf-10 (Intraflagellar transport protein 122 homolog): involved in, IMP PMID:6583682
- daf-12 (Nuclear hormone receptor HR3;Nuclear hormone receptor family member daf-12): involved in, IMP PMID:6583682
- daf-16 (Forkhead box protein O): involved in, IMP PMID:6583682
- daf-18 (Phosphatidylinositol 3,4,5-trisphosphate 3-phosphatase and dual-specificity protein phosphatase daf-18): involved in, IMP PMID:6583682
- daf-3 (Smad protein daf-3): involved in, IMP PMID:6583682
- daf-5 (Ski protein homolog): involved in, IMP PMID:6583682
- daf-6 (SSD domain-containing protein): involved in, IMP PMID:6583682
- osm-3 (Osmotic avoidance abnormal protein 3): involved in, IMP PMID:7828815
- par-4 (Serine/threonine-protein kinase par-4): involved in, IGI with daf-2 PMID:15574588
- ttx-3 (LIM/homeobox protein ttx-3): involved in, IGI with daf-7 PMID:11493519
